regulation of vascular endothelial growth factor production
Homo sapiens, miEAA, miRPathDB GO Biological process mature

microRNAs (4):
hsa-miR-144-3p, hsa-miR-146a-5p, hsa-miR-223-3p, hsa-miR-26a-5p
